Compounds and their targets, DGIdb
Organism: Homo sapiens

GALANIN(1-20)  (HUMAN): GALR2 (agonist; GuideToPharmacology)
GALANIN(5-29) (RAT/MOUSE): GALR2 (agonist; GuideToPharmacology)
GALANIN(9-29) (RAT/MOUSE): GALR2 (agonist; GuideToPharmacology)
GAL-B2-MPEG4: GALR2 (agonist; GuideToPharmacology); GALR1 (agonist; GuideToPharmacology)
GAL-B2-C12: GALR2 (agonist; GuideToPharmacology); GALR1 (agonist; GuideToPharmacology)
GALP(3-32) (HUMAN): GALR2 (agonist; GuideToPharmacology); GALR1 (agonist; GuideToPharmacology)
GALANIN(1-15): GALR2 (agonist; GuideToPharmacology); GALR1 (agonist; GuideToPharmacology)
GAL-B2-C18: GALR2 (agonist; GuideToPharmacology); GALR1 (agonist; GuideToPharmacology)
GAL-B2-C14: GALR2 (agonist; GuideToPharmacology); GALR1 (agonist; GuideToPharmacology)
GALANIN(3-29) (RAT/MOUSE): GALR2 (agonist; GuideToPharmacology); GALR1 (agonist; GuideToPharmacology)
GALP(1-32) (HUMAN): GALR2 (agonist; GuideToPharmacology); GALR1 (agonist; GuideToPharmacology)
GAL-B2-DPEG24: GALR2 (agonist; GuideToPharmacology); GALR1 (agonist; GuideToPharmacology)
GAL-B5: GALR2 (agonist; GuideToPharmacology); GALR1 (agonist; GuideToPharmacology)
GAL-B2: GALR2 (agonist; GuideToPharmacology); GALR1 (agonist; GuideToPharmacology)
M1153: GALR2 (agonist; GuideToPharmacology); GALR1 (agonist; GuideToPharmacology); GALR3 (agonist; GuideToPharmacology)
M617: GALR2 (agonist; GuideToPharmacology); GALR1 (agonist; GuideToPharmacology); GALR3 (agonist; GuideToPharmacology)
J18 (GALANIN ANALOGUE): GALR2 (agonist; GuideToPharmacology); GALR1 (agonist; GuideToPharmacology); GALR3 (agonist; GuideToPharmacology)
GALANIN(1-16) (RAT/MOUSE/PIG): GALR2 (agonist; GuideToPharmacology); GALR3 (agonist; GuideToPharmacology); GALR1 (agonist; GuideToPharmacology)
GALANIN: GALR2 (agonist; GuideToPharmacology); GALR3 (agonist; GuideToPharmacology); GALR1 (agonist; GuideToPharmacology)
M871: GALR2 (inhibitor; GuideToPharmacology); GALR1 (inhibitor; GuideToPharmacology); GALR3 (inhibitor; GuideToPharmacology)
M32: GALR2 (inhibitor; GuideToPharmacology); GALR1 (inhibitor; GuideToPharmacology); GALR3 (inhibitor; GuideToPharmacology)
M40: GALR2 (inhibitor; GuideToPharmacology); GALR1 (inhibitor; GuideToPharmacology); GALR3 (inhibitor; GuideToPharmacology)
SNAP 398299: GALR2 (inhibitor; GuideToPharmacology); GALR3 (inhibitor; GuideToPharmacology)
SNAP 37889: GALR2 (inhibitor; GuideToPharmacology); GALR3 (inhibitor; GuideToPharmacology)
C7: GALR2 (inhibitor; GuideToPharmacology); GALR3 (inhibitor; GuideToPharmacology); GALR1 (inhibitor; GuideToPharmacology)
ETILEFRINE: GALR3 (DTC)
RITODRINE HYDROCHLORIDE: GALR3 (DTC); ADRB2 (agonist; ChEMBL)
M1160: GALR3 (agonist; GuideToPharmacology); GALR1 (agonist; GuideToPharmacology); GALR2 (agonist; GuideToPharmacology)
GALANIN(3-29) (PIG): GALR3 (agonist; GuideToPharmacology); GALR1 (agonist; GuideToPharmacology); GALR2 (agonist; GuideToPharmacology)
J20 (GALANIN ANALOGUE): GALR3 (agonist; GuideToPharmacology); GALR1 (agonist; GuideToPharmacology); GALR2 (agonist; GuideToPharmacology)
GALANIN(7-29) (PIG): GALR3 (agonist; GuideToPharmacology); GALR1 (agonist; GuideToPharmacology); GALR2 (agonist; GuideToPharmacology)
[125I]SPEXIN-1: GALR3 (agonist; GuideToPharmacology); GALR2 (agonist; GuideToPharmacology)
SPEXIN-1: GALR3 (agonist; GuideToPharmacology); GALR2 (agonist; GuideToPharmacology)
M1145: GALR3 (agonist; GuideToPharmacology); GALR2 (agonist; GuideToPharmacology); GALR1 (agonist; GuideToPharmacology)
M1152: GALR3 (agonist; GuideToPharmacology); GALR2 (agonist; GuideToPharmacology); GALR1 (agonist; GuideToPharmacology)
M1151: GALR3 (agonist; GuideToPharmacology); GALR2 (agonist; GuideToPharmacology); GALR1 (agonist; GuideToPharmacology)
GALANIN(2-11): GALR3 (agonist; GuideToPharmacology); GALR2 (agonist; GuideToPharmacology); GALR1 (agonist; GuideToPharmacology)
GALANIN(D-TRP2) (PIG): GALR3 (agonist; GuideToPharmacology); GALR2 (agonist; GuideToPharmacology); GALR1 (agonist; GuideToPharmacology)
GALANIN-LIKE PEPTIDE: GALR3 (agonist; GuideToPharmacology); GALR2 (agonist; GuideToPharmacology); GALR1 (agonist; GuideToPharmacology)
M15: GALR3 (inhibitor; GuideToPharmacology); GALR1 (inhibitor; GuideToPharmacology); GALR2 (inhibitor; GuideToPharmacology)
